Disease: congenital disorder of glycosylation type IIk
Species: Caenorhabditis elegans
Database: Alliance of Genome Resources disease annotations
Description: A congenital disorder of glycosylation type II that has material basis in an autosomal recessive mutation of the TMEM165 gene on chromosome 4q12.
Identifier: DOID:0070263
Synonyms: carbohydrate deficient glycoprotein syndrome type IIk; CDG2k; CDG IIk; CDGIIk; CDG syndrome type IIk; congenital disorder of glycosylation type 2K
Parent terms: is a congenital disorder of glycosylation type II; is a autosomal recessive disease
Evidence codes: IEA electronic annotation

Associated genes (1):
- Y54F10AL.1 (GDT1 family protein): implicated via orthology, IEA based on GDT1 (Sce), TMEM165 (Hsa)
